# T-cell immunodeficiency, congenital alopecia, and nail dystrophy

Organism: Homo sapiens
Source: Alliance of Genome Resources disease annotations
Evidence codes: IAGP association of genotype and phenotype; IEA electronic annotation

A severe combined immunodeficiency characterized by congenital alopecia, severe T-cell immunodeficiency, and ridging, pitting or curving of all nails that has material basis in homozygous mutation in the FOXN1 gene on chromosome 17q11-q12.

Associated genes (1):
- FOXN1 (forkhead box N1): implicated via orthology, IEA based on Foxn1 (Mmu) | implicated, IAGP

Identifier: DOID:0060769
Synonyms: alymphoid cystic thymic dysgenesis; congenital alopecia and nail dystrophy associated with severe functional T-cell immunodeficiency; Pignata Guarino syndrome; severe T-cell immunodeficiency-congenital alopecia-nail dystrophy syndrome; winged helix deficiency
Parent terms: is a autosomal recessive disease; is a physical disorder; is a nail disease; is a severe combined immunodeficiency; is a alopecia
